Set: mitochondrial intermembrane space
Species: Homo sapiens
Database: Harmonizome dataset GO Cellular Component Annotations 2015
Description: The region between the inner and outer lipid bilayers of the mitochondrial envelope. (Gene Ontology, GO_0005758)
Link: http://amigo.geneontology.org/amigo/term/GO:0005758
Set type: cellular component

Genes (67):
- AIFM1 (apoptosis inducing factor mitochondria associated 1)
- AK2 (adenylate kinase 2)
- ARL2 (ARF like GTPase 2)
- ARL2BP (ARF like GTPase 2 binding protein)
- BLOC1S1 (biogenesis of lysosomal organelles complex 1 subunit 1)
- CAT (catalase)
- CEP89 (centrosomal protein 89)
- CHCHD10 (coiled-coil-helix-coiled-coil-helix domain containing 10)
- CHCHD4 (coiled-coil-helix-coiled-coil-helix domain containing 4)
- CHCHD5 (coiled-coil-helix-coiled-coil-helix domain containing 5)
- CHCHD7 (coiled-coil-helix-coiled-coil-helix domain containing 7)
- CIAPIN1 (cytokine induced apoptosis inhibitor 1)
- COA7 (cytochrome c oxidase assembly factor 7)
- COX17 (cytochrome c oxidase copper chaperone COX17)
- COX19 (cytochrome c oxidase assembly factor COX19)
- COX6B1 (cytochrome c oxidase subunit 6B1)
- COX6B2 (cytochrome c oxidase subunit 6B2)
- CPOX (coproporphyrinogen oxidase)
- CYCS (cytochrome c, somatic)
- DIABLO (diablo IAP-binding mitochondrial protein)
- DTYMK (deoxythymidylate kinase)
- FBXL4 (F-box and leucine rich repeat protein 4)
- FGR (FGR proto-oncogene, Src family tyrosine kinase)
- GATM (glycine amidinotransferase)
- GFER (growth factor, augmenter of liver regeneration)
- GOLPH3 (golgi phosphoprotein 3)
- HSD3B1 (hydroxy-delta-5-steroid dehydrogenase, 3 beta- and steroid delta-isomerase 1)
- HSD3B2 (hydroxy-delta-5-steroid dehydrogenase, 3 beta- and steroid delta-isomerase 2)
- HTRA2 (HtrA serine peptidase 2)
- LYN (LYN proto-oncogene, Src family tyrosine kinase)
- MICU1 (mitochondrial calcium uptake 1)
- MICU2 (mitochondrial calcium uptake 2)
- MYOC (myocilin)
- NDUFA8 (NADH:ubiquinone oxidoreductase subunit A8)
- NDUFB7 (NADH:ubiquinone oxidoreductase subunit B7)
- NDUFS1 (NADH:ubiquinone oxidoreductase core subunit S1)
- NDUFS5 (NADH:ubiquinone oxidoreductase subunit S5)
- NLN (neurolysin)
- NME4 (NME/NM23 nucleoside diphosphate kinase 4)
- OPA1 (OPA1 mitochondrial dynamin like GTPase)
- PANK2 (pantothenate kinase 2)
- PARK7 (Parkinsonism associated deglycase)
- PINK1 (PTEN induced kinase 1)
- PNPT1 (polyribonucleotide nucleotidyltransferase 1)
- PPOX (protoporphyrinogen oxidase)
- PRELID1 (PRELI domain containing 1)
- PRELID2 (PRELI domain containing 2)
- PRELID3A (PRELI domain containing 3A)
- PRELID3B (PRELI domain containing 3B)
- REXO2 (RNA exonuclease 2)
- SDHAF3 (succinate dehydrogenase complex assembly factor 3)
- SHMT2 (serine hydroxymethyltransferase 2)
- SIRT5 (sirtuin 5)
- SOD1 (superoxide dismutase 1)
- STAR (steroidogenic acute regulatory protein)
- STOML2 (stomatin like 2)
- SUOX (sulfite oxidase)
- THEM4 (thioesterase superfamily member 4)
- TIMM10 (translocase of inner mitochondrial membrane 10)
- TIMM10B (translocase of inner mitochondrial membrane 10B)
- TIMM23 (translocase of inner mitochondrial membrane 23)
- TIMM8A (translocase of inner mitochondrial membrane 8A)
- TIMM9 (translocase of inner mitochondrial membrane 9)
- TRAP1 (TNF receptor associated protein 1)
- TRIAP1 (TP53 regulated inhibitor of apoptosis 1)
- TXNIP (thioredoxin interacting protein)
- UQCC2 (ubiquinol-cytochrome c reductase complex assembly factor 2)
